Compounds and their targets, Probes & Drugs
Organism: Homo sapiens

PMID7650673C4q: FDFT1 (inhibitor; biochemical pActivity 7.22); SQLE (biochemical pActivity 7.7)
compound 6 [Biller et al., 1991]: FDFT1 (inhibitor; biochemical pActivity 7.36)
compound 1c [Brown et al., 1997]: FDFT1 (inhibitor; biochemical pActivity 7.37)
PD049124: FDFT1 (inhibitor; biochemical pActivity 7.49)
(2E, 6E)-farnesylbisphosphonate: FDFT1 (inhibitor; biochemical pActivity 7.74); GGPS1 (inhibitor; biochemical pActivity 7.0)
PMID8709131C2a (+): FDFT1 (inhibitor; biochemical pActivity 7.8); LMJF_31_2940 (biochemical pActivity 7.89); TC00.1047053507897.20 (biochemical pActivity 7.21)
PMID8576905C4: FDFT1 (inhibitor; biochemical pActivity 7.82)
PMID12238936C3a: FDFT1 (inhibitor; biochemical pActivity 7.82)
PMID12238936C3f: FDFT1 (inhibitor; biochemical pActivity 7.82)
PMID9216829C5m: FDFT1 (inhibitor; biochemical pActivity 7.85)
PMID8496919C7: FDFT1 (inhibitor; biochemical pActivity 7.85)
PMID9216829C5j: FDFT1 (inhibitor; biochemical pActivity 7.89)
PMID8709131C4: FDFT1 (inhibitor; biochemical pActivity 7.96)
PD051794: FDFT1 (inhibitor; biochemical pActivity 7.96)
PD049520: FDFT1 (inhibitor; biochemical pActivity 8.0)
PD048706: FDFT1 (inhibitor; biochemical pActivity 8.05)
PD050224: FDFT1 (inhibitor; biochemical pActivity 8.05)
PMID19191557C21: FDFT1 (inhibitor; biochemical pActivity 8.3)
PMID8709131C17: FDFT1 (inhibitor; biochemical pActivity 8.3)
SQ-34919: FDFT1 (inhibitor; biochemical pActivity 8.38); FNTA (biochemical pActivity 4.1); FNTB (biochemical pActivity 4.1)
PMID19191557C35: FDFT1 (inhibitor; biochemical pActivity 8.4)
PMID8709131C15: FDFT1 (inhibitor; biochemical pActivity 8.4)
PMID19191557C3: FDFT1 (inhibitor; biochemical pActivity 8.52)
PMID19191557C8: FDFT1 (inhibitor; biochemical pActivity 8.52)
PMID8709131C23: FDFT1 (inhibitor; biochemical pActivity 8.52)
PMID7629799C2d: FDFT1 (inhibitor; biochemical pActivity 8.59)
PMID7629799C2e: FDFT1 (inhibitor; biochemical pActivity 8.6)
J-104123: FDFT1 (inhibitor; biochemical pActivity 8.6; cellular pActivity 8.6)
PMID19191557C32: FDFT1 (inhibitor; biochemical pActivity 8.7)
compound 1e [Brown et al., 1997]: FDFT1 (inhibitor; biochemical pActivity 8.7)
E5700: FDFT1 (inhibitor; biochemical pActivity 8.82)
PMID22464687C15a: FDFT1 (inhibitor; biochemical pActivity 8.9; cellular pActivity 8.89)
PMID7629799C6: FDFT1 (inhibitor; biochemical pActivity 9.0); CRTM (biochemical pActivity 9.7); UPPS (biochemical pActivity 5.8)
compound 5d [PMID: 7966163]: FDFT1 (inhibitor; biochemical pActivity 9.19)
J-104118: FDFT1 (inhibitor; biochemical pActivity 9.21; cellular pActivity 9.28)
PMID7473541C20: FDFT1 (inhibitor; biochemical pActivity 9.22)
zaragozic acid A: FDFT1 (inhibitor; biochemical pActivity 9.38); FNTA (biochemical pActivity 7.92); FNTB (biochemical pActivity 7.92)
ZARAGOZIC ACID C: FDFT1 (inhibitor; biochemical pActivity 9.52)
PMID7966163C6c: FDFT1 (inhibitor; biochemical pActivity 9.52)
compound 5d [PMID: 7966163]: FDFT1 (inhibitor; biochemical pActivity 9.55)
